Organism: Homo sapiens
Source: miEAA, NPInter mature

microRNAs (213):
hsa-miR-100-3p, hsa-miR-101-3p, hsa-miR-103a-2-5p, hsa-miR-105-3p, hsa-miR-106a-3p, hsa-miR-107, hsa-miR-10b-3p, hsa-miR-1179, hsa-miR-1206, hsa-miR-1208, hsa-miR-122-3p, hsa-miR-1226-3p, hsa-miR-124-3p, hsa-miR-1252-5p, hsa-miR-1253, hsa-miR-125b-2-3p, hsa-miR-126-3p, hsa-miR-1264, hsa-miR-1267, hsa-miR-127-3p, hsa-miR-1278, hsa-miR-1279, hsa-miR-128-3p, hsa-miR-1282, hsa-miR-1295a,
hsa-miR-1304-5p, hsa-miR-132-3p, hsa-miR-1323, hsa-miR-135b-3p, hsa-miR-137-3p, hsa-miR-138-2-3p, hsa-miR-140-3p, hsa-miR-141-3p, hsa-miR-144-3p, hsa-miR-146a-3p, hsa-miR-147b-3p, hsa-miR-148a-3p, hsa-miR-148b-3p, hsa-miR-154-3p, hsa-miR-155-3p, hsa-miR-15a-3p, hsa-miR-15b-3p, hsa-miR-15b-5p, hsa-miR-16-1-3p, hsa-miR-181a-2-3p, hsa-miR-181d-5p, hsa-miR-183-3p, hsa-miR-184, hsa-miR-185-3p, hsa-miR-186-3p,
hsa-miR-188-3p, hsa-miR-194-3p, hsa-miR-194-5p, hsa-miR-197-3p, hsa-miR-1972, hsa-miR-1976, hsa-miR-19b-1-5p, hsa-miR-200a-3p, hsa-miR-200a-5p, hsa-miR-200b-3p, hsa-miR-204-5p, hsa-miR-20a-3p, hsa-miR-211-5p, hsa-miR-2113, hsa-miR-212-3p, hsa-miR-212-5p, hsa-miR-216a-3p, hsa-miR-218-1-3p, hsa-miR-22-3p, hsa-miR-223-3p, hsa-miR-224-3p, hsa-miR-26a-1-3p, hsa-miR-26a-2-3p, hsa-miR-26b-3p, hsa-miR-27a-3p,
hsa-miR-27b-3p, hsa-miR-296-3p, hsa-miR-29a-5p, hsa-miR-29b-2-5p, hsa-miR-302a-3p, hsa-miR-302b-3p, hsa-miR-302c-3p, hsa-miR-302d-3p, hsa-miR-302f, hsa-miR-3065-3p, hsa-miR-3074-3p, hsa-miR-31-3p, hsa-miR-3121-3p, hsa-miR-3123, hsa-miR-3125, hsa-miR-3128, hsa-miR-3148, hsa-miR-3149, hsa-miR-3156-5p, hsa-miR-3160-3p, hsa-miR-3161, hsa-miR-3167, hsa-miR-3168, hsa-miR-3174, hsa-miR-3182,
hsa-miR-3198, hsa-miR-3202, hsa-miR-323a-3p, hsa-miR-325, hsa-miR-330-3p, hsa-miR-331-3p, hsa-miR-337-3p, hsa-miR-33a-3p, hsa-miR-33b-3p, hsa-miR-340-5p, hsa-miR-34c-3p, hsa-miR-361-3p, hsa-miR-3666, hsa-miR-367-3p, hsa-miR-3681-3p, hsa-miR-371a-3p, hsa-miR-373-3p, hsa-miR-374a-3p, hsa-miR-374b-3p, hsa-miR-376a-3p, hsa-miR-376b-3p, hsa-miR-382-5p, hsa-miR-409-3p, hsa-miR-409-5p, hsa-miR-412-3p,
hsa-miR-421, hsa-miR-425-3p, hsa-miR-425-5p, hsa-miR-4251, hsa-miR-4261, hsa-miR-4277, hsa-miR-4279, hsa-miR-4282, hsa-miR-4303, hsa-miR-4309, hsa-miR-4310, hsa-miR-4315, hsa-miR-4318, hsa-miR-432-3p, hsa-miR-4324, hsa-miR-4329, hsa-miR-4330, hsa-miR-450b-3p, hsa-miR-452-3p, hsa-miR-466, hsa-miR-4735-5p, hsa-miR-483-3p, hsa-miR-485-3p, hsa-miR-487a-3p, hsa-miR-490-3p,
hsa-miR-493-3p, hsa-miR-493-5p, hsa-miR-494-3p, hsa-miR-498-5p, hsa-miR-507, hsa-miR-512-3p, hsa-miR-513a-3p, hsa-miR-513b-5p, hsa-miR-513c-5p, hsa-miR-514b-3p, hsa-miR-515-3p, hsa-miR-519a-3p, hsa-miR-519b-3p, hsa-miR-519c-3p, hsa-miR-539-3p, hsa-miR-545-3p, hsa-miR-548c-3p, hsa-miR-548d-3p, hsa-miR-548g-3p, hsa-miR-548k, hsa-miR-548n, hsa-miR-548o-3p, hsa-miR-548s, hsa-miR-548t-5p, hsa-miR-548x-3p,
hsa-miR-551b-3p, hsa-miR-556-3p, hsa-miR-557, hsa-miR-562, hsa-miR-568, hsa-miR-579-3p, hsa-miR-580-3p, hsa-miR-582-3p, hsa-miR-586, hsa-miR-598-3p, hsa-miR-602, hsa-miR-605-5p, hsa-miR-607, hsa-miR-616-3p, hsa-miR-622, hsa-miR-628-3p, hsa-miR-634, hsa-miR-641, hsa-miR-649, hsa-miR-653-5p, hsa-miR-657, hsa-miR-664a-3p, hsa-miR-668-3p, hsa-miR-670-5p, hsa-miR-675-3p,
hsa-miR-7-1-3p, hsa-miR-7-2-3p, hsa-miR-708-3p, hsa-miR-758-3p, hsa-miR-770-5p, hsa-miR-876-3p, hsa-miR-877-3p, hsa-miR-888-3p, hsa-miR-891b, hsa-miR-892a, hsa-miR-924, hsa-miR-93-3p, hsa-miR-944

microRNA set: PPP1CC
